GO term: regulation of flagellated sperm motility
Species: Danio rerio
Database: Gene Ontology annotations
Description: Any process that modulates the frequency, rate or extent of flagellated sperm motility.
Identifier: GO:1901317
Parent terms: is a regulation of cilium movement involved in cell motility; is a regulation of reproductive process
Regulates: regulates flagellated sperm motility
Child terms with annotated genes: positive regulation of flagellated sperm motility (1)
Aspect: biological process
Evidence codes: IBA biological aspect of ancestor; IDA direct assay; ISS sequence or structural similarity

Genes annotated directly (2):
- cfap206 (cilia and flagella associated protein 206): involved in, ISS; IBA
- cngk (cyclic nucleotide-gated potassium channel): acts upstream of or within, IDA PMID:26650356

Further genes annotated to more specific terms (1):
- tacr2 (tachykinin receptor 2)
